# dyskinesias

Organism: Homo sapiens
Source: Harmonizome dataset GeneRIF Biological Term Annotations
Set type: biological term
Association: gene-biological term associations from literature-supported statements describing functions of genes
Measurement: association by literature curation

Genes (14):
- ADORA2A (adenosine A2a receptor)
- BDNF (brain derived neurotrophic factor)
- COMT (catechol-O-methyltransferase)
- DRD3 (dopamine receptor D3)
- GPX1 (glutathione peroxidase 1)
- GSTP1 (glutathione S-transferase pi 1)
- HTR2A (5-hydroxytryptamine receptor 2A)
- HTR2C (5-hydroxytryptamine receptor 2C)
- LRRK2 (leucine rich repeat kinase 2)
- MAOA (monoamine oxidase A)
- PRKN (parkin RBR E3 ubiquitin protein ligase)
- PRRT2 (proline rich transmembrane protein 2)
- SLC2A1 (solute carrier family 2 member 1)
- SOD2 (superoxide dismutase 2)
